GO Biological Process GeneRIF
Organism: Danio rerio
Source: FishEnrichr
Each entry lists genes linked to the term through PubMed papers that mention both.

mir223, atp6v1h, cyp26b1, sp7, xpr1b, fgf20a (osteoclast development (GO:0036035))
pcsk7, tgfb1a, slc26a2, fgf4, camk2g1 (otolith development (GO:0048840))
pcsk7, tgfb1a, stm, otol1a, slc26a2, fgf4 (otolith formation (GO:0032475))
arxa, nkx6-1, tm4sf4, pax4, nkx6-2, pax6b (pancreatic epsilon cell differentiation (GO:0090104))
foxc1a, dkk1b, pax9, fgf24, pax1b, shox, nipblb, tbx5a (pectoral fin morphogenesis (GO:0035138))
wnt4, vegfaa, cxcl12a, foxi1, snai1b (peptide catabolic process (GO:0043171))
wnt4, vegfaa, cxcl12a, foxi1, snai1b (peptide metabolic process (GO:0006518))
synj1, arf5, pkd2, cep131, gbf1, bbs4, arl13b (peptidyl-serine ADP-ribosylation (GO:0018312))
ahr2, bmp4, tcf21, apol1, nphs1, popdc2, tbx5a (pericardium morphogenesis (GO:0003344))
snap25a, dync1h1, nsfa, hmgcs1, pard3ab, tnfa, traf2a, ndrg4 (peripheral nervous system axon ensheathment (GO:0032292))
snap25a, elovl7b, tgfb1a, nsfa, gle1, rtn4b, ndrg4 (peripheral nervous system myelin formation (GO:0032290))
kifbp, mtor, cldnk, adgrg6, fbxw7 (peripheral nervous system myelin maintenance (GO:0032287))
sost, fgfr1a, cyp26b1, fgf24, fgf20a, mustn1a, mustn1b, gas7a (pharyngeal system development (GO:0060037))
pth4, panx1a, entpd1, entpd5a, enpp1, slc34a2a (phosphate ion homeostasis (GO:0055062))
gsk3ba, gnb1a, mapk1, egfra, mapk3, kitlga, igf1 (phosphatidylinositol 3-kinase signaling (GO:0014065))
192346, gnb1a, mapk1, mapk3, foxo6a, foxo4, foxo6b, snx25 (phosphatidylinositol biosynthetic process (GO:0006661))
LOC100331635, jmjd6, havcr1, dysf, bcl2l1 (phosphatidylserine biosynthetic process (GO:0006659))
192346, gpx4a, lypd6, gpx4b (phospholipid homeostasis (GO:0055091))
192346, inppl1a, synj1, inppl1b, lypd6, inpp5d, pi4k2b (phospholipid translocation (GO:0045332))
arl13b, six7, slc1a2b, dzank1, kif7, kif17, ninl, ahi1 (photoreceptor cell morphogenesis (GO:0008594))
rxfp3.2b, 192346, pitx2, sox2, msi2b, unc119a1, med12, bsx (pineal gland development (GO:0021982))
wnt8a, mymk, cdh5, wnt3, cc2d2a, rab8a, wnt3a, esama (plasma membrane fusion (GO:0045026))
vegfaa, ren, pdgfrb, pdgfra (platelet formation (GO:0030220))
mir140, vegfaa, pdgfrb, foxe3, notch3, pdgfra (platelet-derived growth factor receptor signaling pathway (GO:0048008))
114379, tbx2b, clint1a, pllp, hand2, llgl1 (polarized epithelial cell differentiation (GO:0030859))
esr1, shha, esr2b, esr2a, prdm1a, myd88, yap1, wwtr1 (positive regulation of DNA binding (GO:0043388))
mir499a, shha, her5, ldb1b, yap1, sox6, wwtr1, prdm1a (positive regulation of DNA-binding transcription factor activity (GO:0051091))
ambra1a, rigi, esr1, esr2b, esr2a, cdh23, elocb, mavs (positive regulation of RNA splicing (GO:0033120))
ptk7b, wnt5b, fzd2, six7, six3a, ctnnb2, lypd6, amotl2a (positive regulation of Wnt signaling pathway (GO:0030177))
ambra1a, shha, brd2a, raf1a, cdk10 (positive regulation of apoptotic process (GO:0043065))
sqstm1, traf6, ambra1b, ambra1a (positive regulation of autophagy (GO:0010508))
dmbx1a, stat3, smad3b, arl6ip1, leo1, elocb, ccdc28b, smad3a (positive regulation of cell cycle (GO:0045787))
nfixa, ptk2ab, brd2a, mecp2, sox6, 192346 (positive regulation of cell differentiation (GO:0045597))
septin7b, nfixa, vim, 192346, rab5aa, flna, sox6 (positive regulation of cell division (GO:0051781))
ptk2ab, 192346, gli, brd2a, tnpo2a (positive regulation of cell growth (GO:0030307))
pmch, ambra1a, prdm1a, aqp1a.1, gas6, ambra1b, yap1, wwtr1 (positive regulation of cell migration (GO:0030335))
pmch, ambra1a, prdm1a, aqp1a.1, gas6, ambra1b, yap1, wwtr1 (positive regulation of cell motility (GO:2000147))
ptk2ab, 192346, gli, ddx4, nlk1, tnpo2a, nanog (positive regulation of cellular protein catabolic process (GO:1903364))
ptk2ab, 192346, ddx4, brd2a, rab5aa, nlk1, nanog (positive regulation of embryonic development (GO:0040019))
pknox1.2, hoxb4a, gata1a, supt5h, meis1b (positive regulation of erythrocyte differentiation (GO:0045648))
